ZNF461 (zinc finger protein 461)
Homo sapiens, ChEA3 tissue library, prostate

Content: genes co-expressed with the factor in samples of this tissue

Co-expressed genes (300):
CCDC198, AGMO, GS1-124K5.2, GLB1L, ATG10, ZNF568, NUDT6, C1orf167, CCDC158, RP11-687F6.4, EPS8L3, DPEP2, TARM1, TNNT2, MYO3B, CTC-543D15.1, LRRC34, CACNA1F, MISO1, LRRC37A5P, GALNT15, NME6, TXK, ATP13A4, ANKRD31,
FBXO48, AGBL4, RP11-503N18.5, ZNF18, UPB1, OR8S1, IL12B, ELAVL4, RP11-310N16.1, CYP4A11, C8orf74, HYI, GSTT4, MAP1LC3BP1, RPH3A, CNGB1, SLC30A8, BEND2, CNOT10, PRSS40A, ZFP82, RP11-1021N1.1, DDX50P1, DPH5, SCN11A,
KANK3, NDST3, RP11-244E17.1, TTC16, CALR4P, RBM34, ZNF563, TCEANC, RP11-29O13.1, AC016712.1, HMGB3P10, CTD-3105H18.18, ZFP30, SFT2D3, TOR1AIP1, ZNF284, RP11-157D18.2, ZNF567, PRORY, AC073476.1, SEC14L5, RP5-1115A15.2, PTBP2, SERF1A, GTF2IP11,
METTL6, KLHL27, RBMX2P3, ANXA13, RP4-533D7.3, RP11-331G2.6, ARPC4-TTLL3, OLA1P2, ANGPTL5, ZNF285, AC093826.1, ZIM2, PTGER3, IZUMO2, LDHC, RP11-597D13.7, CHRM5, CEP63, ARIH2OS, WASHC3, CLEC17A, RP11-430L17.1, AC004980.9, RPS6P20, UOX,
SLC22A11, IL10, AC019109.1, TRIM63, ZNF620, MRPS17P1, TERF2, CD3G, BRI3P1, TNIP3, IZUMO1, HMGN2P15, RP11-386I14.2, RP11-368J21.3, RP3-423B22.5, AL357140.1, AL355480.3, RPL23AP85, PPP1R36, DNAJC24, RP5-882O7.4, ISLR2, RP5-874C20.8, RP11-270M14.1, ZFPM2,
CTB-159G17.3, PPP1R3F, TAS1R1, OR7D2, PSG5, CRIPTO3, SCRG1, MAGEB10, TRPC3, MYOM3, ALKAL2, RIT2, ITPRIPL1, TIPE3, RP1-34L19.1, GRM1, IL13, ZNF826P, SLC25A6P3, AC243945.1, ADAM1B, RP4-603I14.3, CELA3B, RP1-224A6.8, ANAPC10P1,
RP11-422P24.9, AC008914.1, CFAP92, KBTBD12, GAP43, CTD-2542C24.2, BTBD16, RP3-369A17.6, PKD2L2, GAPDHP27, RP11-429P3.2, DNAJC19P7, THAP9, CES1P1, SLC39A12, HSPE1P10, AC010287.1, ZBP1, CTD-2528L19.4, ZNF425, C9orf85, RP11-496D1.2, SNX31, ZNF835, CTD-2026G22.1,
HTR6, GRAMD1C, RP11-624J6.2, DZANK1, NT5C1A, ZNF669, NT5C3AP1, RP11-91A18.1, CRB1, USP9YP4, RP11-486A14.1, IGHVII-20-3, SCB-64M4.1, CFL1P3, AICDA, ARL5AP3, TEDDM1, PSAT1P3, KCNG4, NENFP1, CYLC2, RP11-386I23.1, AMPH, CTD-2369P2.10, RP13-15M17.1,
RP11-456J20.1, ZNF225, LGALS12, LGI1, OVGP1, CAMLG, FTLP10, CCNB1IP1P1, AZIN2, C17orf75, MTND2P29, SLC4A1AP, HSPB9, TDRD3, MPL, CPT1C, GLT1D1, RP5-1065J22.4, RP4-758J24.4, MROH2A, MPP4, RP11-330C7.3, RP11-305E17.4, POU3F1, RPL7P7,
ART5, NR5A2, RP11-26H16.1, DNAAF10, AKNAD1, SCML4, MORN1, PSD, SNHG33, RAET1E, RP11-414C16.1, GRM4, PRELID3A, LRRC37A12P, ESPNP, DEPDC4, RP11-163G10.4, AP001052.1, ZNF583, ATCAY, GPR37L1, STARD6, ATP6AP1L, RP4-609E1.2, HAS1,
SLC5A7, CLEC4E, FSTL4, RP11-76N22.1, AL356289.1, MYOZ1, ADGRF5P1, GABRD, USP48, HACE1, CCDC172, CES5A, SAMD7, RP1-317E23.6, TMEM82, HSPE1P27, PFN4, CELA2A, TLR12P, ZNF859P, ZNF570, HAND1, SLN, RP11-312B8.2, LEKR1,
CCDC157, DNASE2B, TTC9B, RP4-700A9.1, KNCN, SEL1L2, RP11-54O7.10, DEFB124, GAPDHP74, RP11-578F21.6, TSKS, RP13-279N23.2, GSTM1, MYO18B, HAUS3, PTPRVP, ZNF852, FKBP7, RP11-431K24.2, CAPN9, CTD-2192J16.17, NKAP, FSHR, XPNPEP2, MOBP
